backing decreased WBPhenotype:0002344
Caenorhabditis elegans, WormEnrichr library Phenotypes WormBase 2018

Set type: genes associated with a phenotype

Genes (128):
T01B6.1 ins-3 vab-7 gpa-1 ocr-4 21ur-2262 C38D9.2 T19C4.17 egl-27 unc-30 unc-122 hcf-1 unc-16 egl-33 gpa-2 daf-3 unc-103 trp-4 egl-31 nlp-1 W07E11.1 E02H1.1 unc-32 unc-34 tdc-1
snf-8 unc-101 T14B1.1 nlp-18 unc-76 ric-19 egl-24 unc-38 gly-2 acr-23 21ur-7268 trpa-2 dpy-20 flp-11 acc-4 unc-60 T19C4.t1 lin-39 acr-19 pcca-1 unc-4 egg-5 egl-7 jnk-1 trp-1
trp-2 21ur-11728 flp-12 sma-2 sng-1 21ur-14100 ins-18 21ur-4646 npr-7 acr-15 unc-116 unc-68 egl-50 egl-5 flp-21 del-1 egl-32 unc-3 npr-11 unc-118 unc-77 21ur-5158 flp-16 lev-8 unc-26
unc-37 del-9 21ur-4260 trpa-1 C29E6.8 unc-31 ins-16 mir-124 flp-20 T19C4.19 unc-98 flp-3 unc-63 npr-5 unc-69 ins-22 mod-1 unc-104 unc-1 acr-7 T19C4.12 syg-1 egl-18 unc-105 snf-5
nlp-14 21ur-8078 ins-2 unc-2 flp-1 dop-2 nlp-12 tbh-1 flp-17 nlp-3 npr-20 asic-1 egl-20 syg-2 unc-8 unc-108 nlp-8 unc-18 cat-4 egl-12 mod-5 egl-6 dop-4 nlp-2 unc-44
unc-9 mec-10 flp-9
